GO term: metalloendopeptidase activity
Species: Canis lupus familiaris
Database: Gene Ontology annotations
Description: Catalysis of the hydrolysis of internal, alpha-peptide bonds in a polypeptide chain by a mechanism in which water acts as a nucleophile, one or two metal ions hold the water molecule in place, and charged amino acid side chains are ligands for the metal ions.
Identifier: GO:0004222
Parent terms: is a endopeptidase activity; is a metallopeptidase activity
Child terms with annotated genes: metalloendopeptidase activity involved in amyloid precursor protein catabolic process (1)
Aspect: molecular function
Evidence codes: IBA biological aspect of ancestor; IEA electronic annotation; ISS sequence or structural similarity

Genes annotated directly (2):
- MMP3 (matrix metallopeptidase 3 (stromelysin 1, progelatinase)): enables, IEA; ISS; IBA
- MMP9 (matrix metallopeptidase 9): enables, IEA; IBA; ISS

Genes annotated directly: enables, IEA; IBA (82):
MMP11, LOC119876498, ADAMTS10, ADAMTS7, ADAMTS12, MMP21, ADAM21, NRDC, ADAMTS2, ADAM12, ADAM1A, ADAMTS16, TLL2, ADAMTS4, ADAMTS19, KEL, LOC475575, ADAMTS14, ZMPSTE24, LOC119869018, THOP1, MMP13, LOC119877581, A0A8I3S364, MMP1,
LOC607729, BMP1, MEP1A, MMP8, SPG7, MMP7, ADAM33, LOC482849, MMP24, ADAMTS5, ADAMTS1, ECEL1, ADAM11, LOC119872887, MMP15, ADAMTS20, ADAM20, ADAMTS6, MBTPS2, MIPEP, ADAM22, MMP28, ADAM2, MMP23, LOC486076,
MMEL1, MMP25, SPRTN, ADAM23, ADAMTS9, MMP2, ASTL, AFG3L2, ADAM10, MMP26, MMP19, ADAMDEC1, A0A8I3S664, ADAM28, MMP20, MMP17, A0A8I3QCN3, PMPCB, ADAMTS8, MMP14, ADAM19, ADAM29, ADAM15, A0A8I3NGL4, A0A8I3N5M8,
RCE1, OMA1, MEP1B, ADAMTS13, MMP27, MMP16, ECE2

Genes annotated directly: enables, IEA (28):
- TLL1 (tolloid like 1)
- ADAM17 (ADAM metallopeptidase domain 17)
- ADAM9 (ADAM metallopeptidase domain 9)
- PMPCA (peptidase, mitochondrial processing subunit alpha)
- YME1L1 (YME1 like 1 ATPase)
- ADAMTSL4 (ADAMTS like 4)
- ATP23 (ATP23 metallopeptidase and ATP synthase assembly factor homolog)
- NLN (neurolysin)
- PAPLN (papilin, proteoglycan like sulfated glycoprotein)
- ADAM7 (ADAM metallopeptidase domain 7)
- LMLN (leishmanolysin like peptidase)
- MME (membrane metalloendopeptidase)
- ECE1 (endothelin converting enzyme 1)
- ADAM8 (ADAM metallopeptidase domain 8)
- CIROP (ciliated left-right organizer metallopeptidase)
- ADAMTS15 (ADAM metallopeptidase with thrombospondin type 1 motif 15)
- YBEY (ybeY metalloendoribonuclease)
- PHEX (phosphate regulating endopeptidase X-linked)
- IDE (insulin degrading enzyme)
- ADAMTS17 (ADAM metallopeptidase with thrombospondin type 1 motif 17)
- MMP12 (matrix metallopeptidase 12)
- THSD4 (thrombospondin type 1 domain containing 4)
- ACE (angiotensin I converting enzyme)
- ADAM18 (ADAM metallopeptidase domain 18)
- ADAMTS3 (ADAM metallopeptidase with thrombospondin type 1 motif 3)
- ADAMTS18 (ADAM metallopeptidase with thrombospondin type 1 motif 18)
- ADAMTSL5 (ADAMTS like 5)
- UQCRC2 (ubiquinol-cytochrome c reductase core protein 2)

Genes annotated directly: enables, IBA; IEA (5):
PAPPA, PAPPA2, PITRM1, TRABD2A, TRABD2B

Shown not to apply (1):
- ADAMTSL2 (ADAMTS like 2): enables, IBA
